Organism: Mus musculus
Source: Gene Ontology annotations
Aspect: biological process
Evidence codes: IBA biological aspect of ancestor; IEA electronic annotation; ISO sequence orthology; ISS sequence or structural similarity

Genes annotated directly (6):
- Col17a1 (collagen, type XVII, alpha 1): involved in, ISS; IEA; ISO
- Dst (dystonin): involved in, ISO
- Itgb4 (integrin beta 4): involved in, IEA; ISO
- Lama3 (laminin, alpha 3): involved in, ISO; IEA
- Lamc1 (laminin, gamma 1): involved in, ISS; ISO
- Plec (plectin): involved in, ISS; IBA; IEA; ISO

GO term: hemidesmosome assembly
Assembly of hemidesmosomes, integrin-containing protein complexes that bind to laminin in the basal lamina. Hemidesmosomes form the contact between the basal surface of epithelial cells and the underlying basal lamina.
Identifier: GO:0031581
Parent terms: is a cell-substrate junction assembly
